# Osteoblast, Embryo

Organism: Mus musculus
Source: CellMarker 2.0
Tissue: Embryo
Condition: normal

Marker genes (6):
- Runx2 (runt related transcription factor 2): experiment (PMID 30787437)
- Twist2 (twist basic helix-loop-helix transcription factor 2): experiment (PMID 30787437)
- Camk1d (calcium/calmodulin-dependent protein kinase ID): experiment (PMID 30787437)
- Prrx1 (paired related homeobox 1): experiment (PMID 30787437)
- Col1a1 (collagen, type I, alpha 1): experiment (PMID 30787437)
- Rbm8a (RNA binding motif protein 8a): experiment (PMID 30787437)

Cell Ontology: CL:0000062
Papers: The single-cell transcriptional landscape of mammalian organogenesis. Nature 2019 (PMID 30787437)
